Disease: vitamin K deficiency bleeding
Species: Mus musculus
Database: Alliance of Genome Resources disease annotations
Description: A nutritional deficiency disease that is characterized by easy bleeding due to an inability to form blood clots caused by vitamin K deficiency, occurs most commonly in newborns, and has material basis in deficiency of vitamin K secondary to liver prematurity, lack of vitamin K in a breastmilk diet, largely sterile gut, malabsorption, diarrhea, chronic illness, menorrhagia, chronic kidney disease, and some medications.
Identifier: DOID:11249
Synonyms: deficiency of vitamin K; hemorrhagic disease of newborn; newborn hemorrhagic disease; newborn hemorrhagic diseases; vitamin K deficiencies; vitamin K deficiency
Parent terms: is a hemorrhagic disease; is a Infant, Newborn, Diseases; is a Infant Nutrition Disorders; is a Avitaminosis
Evidence codes: IEA electronic annotation

Associated genes (4):
- Ggcx (gamma-glutamyl carboxylase): implicated via orthology, IEA based on GGCX (Hsa)
- Bglap3 (bone gamma-carboxyglutamate protein 3): implicated via orthology, IEA based on BGLAP (Hsa)
- Bglap2 (bone gamma-carboxyglutamate protein 2): implicated via orthology, IEA based on BGLAP (Hsa)
- Bglap (bone gamma carboxyglutamate protein): implicated via orthology, IEA based on BGLAP (Hsa)
